# GO0031665 negative regulation of lipopolysaccharide mediated signaling pathway

Organism: Homo sapiens
Source: miEAA, miRWalk GO mature

microRNAs (16):
- hsa-miR-127-3p
- hsa-let-7f-5p
- hsa-miR-26b-5p
- hsa-let-7a-5p
- hsa-miR-378a-5p
- hsa-miR-99a-5p
- hsa-miR-93-3p
- hsa-let-7b-5p
- hsa-miR-9-5p
- hsa-miR-125b-5p
- hsa-miR-877-3p
- hsa-miR-30a-5p
- hsa-miR-98-5p
- hsa-miR-335-5p
- hsa-miR-122-5p
- hsa-miR-149-5p
